Compound: IL-5
Species: Homo sapiens
Database: DGIdb

Targets (5):
- IL5RA (interleukin 5 receptor subunit alpha): agonist; GuideToPharmacology
- CD9 (CD9 molecule): NCI
- ADAMTSL4-AS1 (ADAMTSL4 antisense RNA 1): NCI
- FCGR2B (Fc gamma receptor IIb): NCI
- MYC (MYC proto-oncogene, bHLH transcription factor): NCI
